arthritis
Homo sapiens, Harmonizome dataset DISEASES Curated Gene-Disease Association Evidence Scores

Arthritis (from Greek arthro-, joint + -itis, inflammation; plural: arthritides) is a form of joint disorder that involves inflammation of one or more joints. (Experimental Factor Ontology, EFO_0005856)

Set type: disease
Association: gene-disease associations by integrating evidence from manual literature curation
Measurement: association by literature curation

Genes (60):
AFF3 ARID5B BLK C5 CCL21 CCN6 CCR6 CD2 CD28 CD40 CD5 CD58 CTLA4 FCGR2A FCGR2B GATA3 HLA-A HLA-B HLA-DPB1 HLA-DQA1 HLA-DQB1 HLA-DRB1 HPRT1 IKZF3 IL2
IL21 IL2RA IL2RB IL6R IL6ST IRAK1 IRF5 IRF8 KIF5A MIF PADI4 PIP4K2C POU3F1 PRDM1 PRKCQ PRPS1 PTPN22 PTPRC PXK RASGRP1 RBPJ RCAN1 REL RUNX1 SLC11A1
SPRED2 STAT4 TAGAP TLE3 TNF TNFAIP3 TNFRSF14 TRAF1 TRAF6 TYK2
